Gene list: T Cell Differentiation (GO:0030217)
Species: Homo sapiens
Database: Enrichr library GO Biological Process 2026
Set type: genes annotated to a Gene Ontology biological process
Resource: http://www.geneontology.org/

Genes (52):
ADAM17, ANXA1, CD28, CD4, CD8A, CHD7, DLL4, FADD, FOXP3, GATA3, GLI3, GPHRA, GPHRB, IL2, JAG2, KIT, LCK, LEP, LEPR, LFNG, LIG4, LMBR1L, MR1, NFE2L2, NHEJ1,
PIK3CD, PIK3R1, PIK3R2, PIK3R3, PRDM16, PTCRA, PTPN2, PTPN22, PTPRC, RABL3, RAG1, RAG2, RHOH, RIPK3, RORC, SHH, SOX13, SOX4, SPI1, TCF7, TGFB1, USP44, ZAP70, ZBTB16, ZBTB46,
ZFP36L1, ZFP36L2
